Organism: Arabidopsis thaliana
Source: Gene Ontology annotations
Aspect: molecular function
Evidence codes: IPI physical interaction

Genes annotated directly (1):
- MKK6: enables, IPI with MEKK1 PMID:30185442

GO term: mitogen-activated protein kinase kinase kinase binding
Binding to a mitogen-activated protein kinase kinase kinase, a protein that can phosphorylate a MAP kinase kinase.
Identifier: GO:0031435
Synonyms: MAPKKK binding
Parent terms: is a protein kinase binding
